galactose catabolic process (GO:0019388)
Mus musculus, miEAA, GO Annotations indirect mature

microRNAs (1):
- mmu-miR-26a-5p
